Organism: Rattus norvegicus
Source: PANTHER Pathway, Enrichment Map gene sets
Note: members projected from human orthologs

Genes (33):
Akt1, Akt2, Akt3, Atm, Atr, Ccnb1, Ccne1, Cdc25c, Cdk1, Cdk2, Cdkn1a, Cdkn2a, Chek2, Crebbp, Gadd45a, Gadd45b, Gadd45g, Gtse1, Hdac1, Mdm2, Mdm4, Mta2, Pdpk1, Pml, Pten,
Sfn, Sirt1, Sumo2, Sumo3, Tp53, Tp63, Tp73, Traf2

Pathway: p53 pathway
Identifier: P00059
